Organism: Homo sapiens
Source: MSigDB 2026.2.Hs, GO molecular function

Members (5):
NUDT10, NUDT11, NUDT3, NUDT4, NUDT4B

Set: GOMF_DIPHOSPHOINOSITOL_POLYPHOSPHATE_DIPHOSPHATASE_ACTIVITY
diphosphoinositol-polyphosphate diphosphatase activity
Exact source: GO:0008486
